# lens fiber cell development

Organism: Homo sapiens
Source: Gene Ontology annotations
Aspect: biological process
Evidence codes: IBA biological aspect of ancestor; IEA electronic annotation; ISS sequence or structural similarity

The process whose specific outcome is the progression of a lens fiber cell over time, from its formation to the mature structure. Cell development does not include the steps involved in committing a cell to a lens fiber cell fate. A lens fiber cell is any of the elongated, tightly packed cells that make up the bulk of the mature lens in a camera-type eye.

Genes annotated directly (5):
- BFSP1 (beaded filament structural protein 1): involved in, IBA
- WNT7B (Wnt family member 7B): involved in, ISS PMID:16258938
- TMOD1 (tropomodulin 1): involved in, IEA
- WNT5B (Wnt family member 5B): involved in, ISS PMID:16258938
- WNT7A (Wnt family member 7A): involved in, ISS PMID:16258938

Further genes annotated to more specific terms (6):
- EFNA5 (ephrin A5)
- ATF4 (activating transcription factor 4)
- PROX2 (prospero homeobox 2)
- ABI2 (abl interactor 2)
- PROX1 (prospero homeobox 1)
- EPHA2 (EPH receptor A2)

Identifier: GO:0070307
Synonyms: lens fibre cell development
Parent terms: is a epithelial cell development; part of lens fiber cell differentiation
Child terms with annotated genes: lens fiber cell morphogenesis (6)
